Compound: BUTACHLOR
Species: Homo sapiens
Database: DSigDB
Evidence: PubChem bioassay activity

Targets (5):
- AR (androgen receptor): Ratio Potency (uM) 13.0286 uM; AR Potency (uM) 46.7296 uM; Potency 54.4827 uM
- CYP19A1 (cytochrome P450 family 19 subfamily A member 1): Potency 61.1306 uM
- NFE2L2 (NFE2 like bZIP transcription factor 2): Ratio Potency (uM) 6.35221 uM; Potency 24.3365 uM
- NR3C1 (nuclear receptor subfamily 3 group C member 1): Potency 21.8724 uM
- PPARG (peroxisome proliferator activated receptor gamma)
